Organism: Homo sapiens
Source: Rat Genome Database disease ontology annotations
Evidence codes: EXP inferred from experiment; IAGP association of genotype and phenotype

Genes annotated directly (1):
- OPA1 (OPA1 mitochondrial dynamin like GTPase): EXP from CTD; IAGP from ClinVar; IAGP from OMIM; 16 more

Disease: dominant optic atrophy plus syndrome
A syndrome characterized by visual loss and sensorineural hearing loss with onset in childhood and associated with other symptoms including; progressive external ophthalmoplegia, muscle cramps, hyperreflexia, and ataxia that has material basis in heterozygous mutation in the OPA1 gene on chromosome 3q29.
Identifier: DOID:0111340
Synonyms: AUTOSOMAL DOMINANT OPTIC ATROPHY PLUS SYNDROME; DOA+; OPA1-RELATED OPTIC ATROPHY WITH OR WITHOUT EXTRAOCULAR FEATURES; optic atrophy 1 and deafness; optic atrophy plus syndrome; optic atrophy with or without deafness, ophthalmoplegia, myopathy, ataxia, and neuropathy
Parent terms: is a autosomal dominant disease; is a sensorineural hearing loss; is a syndrome; is a Hereditary Optic Atrophies
